Organism: Homo sapiens
Source: CellMarker 2.0
Tissue: Undefined
Condition: normal

Marker genes (3):
- KRT13 (keratin 13): experiment (PMID 31209336)
- VEGFA (vascular endothelial growth factor A): experiment (PMID 34352228)
- VWF (von Willebrand factor): experiment (PMID 34352228)

Cell type: Squamous cell, Undefined
Papers: A cellular census of human lungs identifies novel cell states in health and in asthma. Nature medicine 2019 (PMID 31209336) | Impaired local intrinsic immunity to SARS-CoV-2 infection in severe COVID-19. Cell 2021 (PMID 34352228)
